Organism: Homo sapiens
Source: Enrichr library Cancer Cell Line Encyclopedia
Set type: genes highly expressed in a cancer cell line relative to other lines
Resource: https://portals.broadinstitute.org/ccle/home

Genes (146):
CYP4F2, LOC100507653, LOC100506406, SSMEM1, TSGA13, OR7A5, CC2D2A, MYF5, LOC100652996, ADAMTSL3, OR10H1, TMCO5A, LOC1720, DPH6, ZBTB7C-AS2, LOC149134, FMO9P, LOC100506659, C8orf74, ASIC5, TUBBP5, IL36A, IFNA1, IGSF11-AS1, PP2D1,
TAS2R9, NOBOX, SYT16, XK, LRAT, CCER1, RFPL1, CEP250, TPD52L3, LOC100286938, HTR1B, PRDM9, YARS2, LOC100506527, OR10A5, ICMT-DT, FGF6, LOC645431, IGHV4-31, LINC00593, NTN1, LOC100131138, C10orf53, KRTAP4-2, ARMC5,
TYW1, LOC100506521, ZNF19, ZAR1, LOC100506122, VN1R2, LOC440900, FGF17, LOC286177, DLG2, SPATA31D1, OR7A10, FLJ23865, OR10C1, LOC100506259, FEZF2, SCAND1, ADGB, FLJ35816, ERGIC2, MIR9-1HG, PCDHB11, LVRN, PRSS50, FLJ39080,
FAM185A, LOC282980, LOC100129827, LOC100132618, LOC100505668, GSDMC, CRYGB, PAX5, GABRG2, OR5L2, IL33R, CASQ2, CA10, ADAM7, LOC730184, TEX13A, LOC286083, PFN4, CAPN14, PGLYRP3, C11orf65, ADRA1A, CYP4F11, LOC654780, TAF1L,
ABCA11P, ZNF876P, ARTN, PDILT, LOC100506557, CHRNG, LINC00309, CLDN9, IL17C, SNORA71B, LOC100506484, ADAM29, EGFLAM-AS2, ANP32CP, ALG10, TAS2R40, HOXB1, LINC00687, HCRTR1, NALCN, ZNF677, SERPINA2, STK3, BHMT2, LOC121952,
LINC00299, OR5AK4P, RNASE11, GZMA, SLCO1B1, MCHR2, LOC100506733, PSD, LY6G6E, LOC100505478, ZNF718, ZNF778, PHF20, LOC100505828, LOC100505484, LOC100505841, TMPRSS11E, STX19, CYP7B1, AMELY, LOC100505768

Gene list: NCIH322 LUNG
